ahr-1 (Aryl hydrocarbon receptor protein 1)
Caenorhabditis elegans, GTRD 18.06

Method: at least one ChIP-seq meta-cluster of the factor in the promoter, -1000 to +100 bp from the transcription start site

Bound genes (48):
C07H6.2, atad-3, prp-19, fld-1, H09I01.2, atx-2, M106.6, F41D9.t3, npp-6, K01G5.10, twk-5, T03F7.8, ZK265.10, W03C9.9, mrps-28, spgt-1, 21ur-13979, tasp-1, ZK994.t2, T03F7.14, B0334.12, ecps-1, dnj-29, C04A11.t1, W01D2.9,
F32E10.10, ears-2, akap-17A, nrde-2, lig-4, H09I01.4, T06C12.16, sre-23, spd-5, eel-1, K10D2.5, ndua-2, idhg-1, uncp-18, Y32B12B.4, ZK994.7, W01D2.3, Y43F8C.22, emb-1, mlcd-1, spe-48, K12H4.5, M01F1.9
